# Pyloric Atresia

Organism: Homo sapiens
Source: Rat Genome Database disease ontology annotations
Evidence codes: EXP inferred from experiment

A hereditary autosomal recessive obstruction of the pylorus. Affected fetuses have dilated stomachs and mothers may exhibit POLYHYDRAMNIOS.

Genes annotated directly (1):
- ITGB4 (integrin subunit beta 4): EXP from CTD PMID:18348258

Identifier: DOID:9007499
Parent terms: is a gastric outlet obstruction
